oxidoreductase activity, acting on the aldehyde or oxo group of donors
Aspergillus nidulans FGSC A4, Gene Ontology annotations

Catalysis of an oxidation-reduction (redox) reaction in which an aldehyde or ketone (oxo) group acts as a hydrogen or electron donor and reduces a hydrogen or electron acceptor.

Identifier: GO:0016903
Parent terms: is a oxidoreductase activity
Child terms with annotated genes: oxidoreductase activity, acting on the aldehyde or oxo group of donors, NAD or NADP as acceptor (48); oxidoreductase activity, acting on the aldehyde or oxo group of donors, disulfide as acceptor (6)
Aspect: molecular function
Evidence codes: IEA electronic annotation

Genes annotated directly (2):
- ANIA_01752 (sulfite reductase subunit alpha): enables, IEA
- ANIA_07600 (sulfite reductase (NADPH) subunit beta): enables, IEA

Further genes annotated to more specific terms (54):
ANIA_04126, ANIA_02583, ANIA_10269, ANIA_04054, ANIA_00740, ANIA_05348, ANIA_08988, ANIA_02225, ANIA_07141, kgd1, gpdA, ANIA_06708, ANIA_03495, ANIA_06022, ANIA_01541, ANIA_08559, ANIA_05644, ANIA_09403, ANIA_06636, ANIA_02116, argEF, ANIA_04050, ANIA_09198, ANIA_05435, ANIA_10011,
ANIA_11105, ANIA_01726, ANIA_01689, aarA, ANIA_05368, ANIA_10602, ANIA_05162, AN7799, ANIA_03591, ANIA_03205, ANIA_00859, ANIA_06931, ANIA_09034, ANIA_04820, ANIA_08985, ANIA_03573, ANIA_09278, ANIA_02396, ANIA_03829, ANIA_06432, aldA, prnC, ANIA_05799, ANIA_02506, ANIA_01585,
ANIA_01430, ANIA_07315, ANIA_04793, ANIA_02987
